Disease: autosomal dominant intellectual developmental disorder 34
Species: Caenorhabditis elegans
Database: Alliance of Genome Resources disease annotations
Description: An autosomal dominant intellectual developmental disorder that has material basis in an autosomal dominant mutation of the CERT1 gene on chromosome 5q13.3.
Identifier: DOID:0070064
Synonyms: autosomal dominant mental retardation 34; autosomal dominant non-syndromic intellectual disability 34; CERTRA syndrome; intellectual disability, autosomal dominant 34; MRD34; NEDHSF
Parent terms: is a autosomal dominant intellectual developmental disorder
Evidence codes: IEA electronic annotation

Associated genes (1):
- cert-1 (Ceramide transfer protein): implicated via orthology, IEA based on CERT1 (Hsa), cert (Dme)
